DLG2
Homo sapiens, miEAA, miRTarBase mature

microRNAs (2):
hsa-miR-148b-3p, hsa-miR-335-5p
